microRNA set: GO0016042 lipid catabolic process
Species: Rattus norvegicus
Database: miEAA, miRWalk GO mature

microRNAs (4):
- rno-miR-150-5p
- rno-miR-342-3p
- rno-miR-144-3p
- rno-miR-290
